response to other organism
Bos taurus, Gene Ontology annotations

Any process that results in a change in state or activity of a cell or an organism (in terms of movement, secretion, enzyme production, gene expression, etc.) as a result of a stimulus from another living organism.

Identifier: GO:0051707
Parent terms: is a response to external biotic stimulus; is a biological process involved in interspecies interaction between organisms
Child terms with annotated genes: response to protozoan (8); response to virus (187); response to bacterium (310); response to fungus (25); defense response to other organism (393); detection of other organism (9)
Aspect: biological process
Further genes annotated only to more specific terms: 646
Evidence codes: IEA electronic annotation

Genes annotated directly: involved in, IEA (12):
A0A3Q1LRT3 BCL2L1 BCL3 FADD KLRK1 PIK3CD PTX3 TBK1 TICAM2 TRIM41 TRIM52 USP18
